Ovol2 (ovo like zinc finger 2)
Mus musculus, UniBind robust binding sites

Method: ChIP-seq peaks with a well-placed motif match, within 1000 bases of a transcription start site; from most of the collection's experiments

Genes with a site, most supported first (1082):
Rgs20 Atp6v1h Mybl1 Vcpip1 Gm39590 Mir30a Col9a1 Phf3 Dst Cox5b Inpp4a ENSMUSG00000102231 Unc50 Coa5 Tpp2 Poglut2 Sf3b1 ENSMUSG00000061863 Gm37737 Cyp20a1 Abi2 Gm28094 Pard3b Ccnyl1 2810408I11Rik
Acadl ENSMUSG00000094050 Glb1l Stk16 Dnpep Armc9 Hjurp Cops8 Ube2f Ilkap Asb1 Septin2 Hdlbp Sept2 Dtymk Gin1 Ppip5k2 Zranb3 R3hdm1 Srgap2 Fam72a Ipo9 Camsap2 ENSMUSG00000097448 Gm28501
Dennd1b Zbtb41 Tpr Odr4 Xpr1 Soat1 Abl2 Gm32569 Tiprl Gm38190 B4galt3 Usp21 Opn3 Chml Sdccag8 Cep170 ENSMUSG00000086350 Cdc42bpa ENSMUSG00000102234 Dusp10 1700056E22Rik Hlx Bpnt1 Nup43 Lats1
Fbxo30 ENSMUSG00000097007 Reps1 Tbpl1 LOC139637970 Slc18b1 Hey2 Tspyl1 Fig4 Ak9 Zbtb24 Sec63 Serinc1 Gcc2 Septin10 Sowahc Gm53043 P4ha1 Lrrc20 Ctnna3 Pwp2 Trappc10 Syde1 ENSMUSG00000112021 Gamt
Mob3a Sf3a2 Plekhj1 Pias4 Cactin Ric8b Fhl4 Tmem263 ENSMUSG00000054027 Ikbip Apaf1 Rlig1 E2f7 Zdhhc17 Bbs10 Mdm2 Saxo6 ENSMUSG00000112716 Msrb3 ENSMUSG00000086522 Wif1 Rassf3 Mirlet7i ENSMUSG00000112237 Lrig3
Nab2 ENSMUSG00000040195 ENSMUSG00000087163 Cs Rpl41 Suox Ormdl2 Sarnp Mtmr3 Mrps24 C1d Slc1a4 Cct4 Fam161a Pus10 Ppp4r3b Mtif2 Ccng1 Pwwp2a Gm26542 Clk4 Msantd5l Skp1 Mir7671 Irf1
Cdc42se2 Tnip1 Anxa6 G3bp1 Trim11 2310058D17Rik 4930412M03Rik Top3a Smcr8 Ulk2 Specc1 Ncor1 Ubb ENSMUSG00000087120 Cyb5d1 Naa38 Mybbp1a Ankfy1 Prpf8 Vps53 Flot2 ENSMUSG00000084969 5730455P16Rik Samd14 Slc35b1
Gm29477 Ube2z Cbx1 Kpnb1 Mrpl45 Epop Cdk12 Cdc6 Krt10 Gm11940 Psmc3ip Gjc1 Nmt1 Cdc27 Myl4 Dcaf7 Ddx42 Ccdc47 ENSMUSG00000084978 Abca8b Abca5 Mtnap1 Vcf1 Fdxr Slc25a19
Wbp2 Tnrc6c Engase Rptor Bahcc1 Mafg Pycr1 Aspscr1 Cbr2 Ogfod3 Hexd Cybc1 Narf Wdcp Wdr35 Pdia6 Taf1b Id2 Sox11 Cbll1 Gm29541 Twist1 ENSMUSG00000064663 ENSMUSG00000112412 Klhdc2
Timm9 2700049A03Rik Wdr89 Fut8 ENSMUSG00000112150 Rdh11 Rad51b Zfyve26 Susd6 S2bpcox16 Synj2bp Gm17191 ENSMUSG00000091947 Acot2 Aldh6a1 Lin52 Isca2 Npc2 Rps6kl1 Fos Calm1 D130020L05Rik Ccnk Setd3 Yy1
Gm34220 Wdr37 Gm48374 Mtr Lgals8 Zscan12 H3c11 Abt1 C230035I16Rik H2ac10 ENSMUSG00000105109 H4c1 H3c1 Slc35b3 ENSMUSG00000096932 Mylip Bicd2 Cenpp Nol8 Rnf44 Uimc1 Zfp346 B230219D22Rik Golm1 Zfp367
Gm47513 Slc71a2 Pdcd6 Arrdc3 ENSMUSG00000089827 Mef2c Zbed3 Marveld2 Slc30a5 Depdc1b ENSMUSG00000090358 Plk2 Parp8 Zswim8 Zcchc24 Tkt Glt8d1 Spcs1 Uqcc5 Capn7 Ankrd28 Arhgap22 4933425B07Rik Gm49319 Wdhd1
Socs4 Mapk1ip1l ENSMUSG00000114977 Dlgap5 Tmem260 Haus4 Cdh24 Gm17606 Zfhx2 Dcaf11 ENSMUSG00000053588 Gmpr2 Nedd8 Dhrs1 Nop9 Sacs Zfp395 Trim35 1700001G11Rik Ccar2 Reep4 Fndc3a Rb1 Pibf1 Dis3
9330188P03Rik Rap2a Marchf6 Cmbl Cct5 Atpsckmt Fbxo43 Rnf19a Tmem74 Eny2 Nudcd1 Taf2 Mtbp Mrpl13 Zhx2 Lratd2 ENSMUSG00000097493 Gm37947 Cyrib St3gal1 Ddx17 Tnrc6b Gm49512 Ccdc134 Srebf2
Ndufa6 Cyb5r3 Gm49463 Arfgap3 Siral2 Chkb ENSMUSG00000079242 Gm44502 Mapk8ip2 Kansl2 Rnd1 Tuba1b ENSMUSG00000116223 Tuba1a Gm49450 Prph Tmbim6 Atf1 Krt79 Myg1 Mir688 Glyr1 Ubn1 Emp2 Nubp1
Bfar Pphln1-ps1 Cep20 Snai2 Klhl24 Etv5 St6gal1 BC106179 Opa1 Lsg1 Pcyt1a Fyttd1 Rubcn Iqcg Rpl35a Heg1 Kpna1 ENSMUSG00000086324 Fam162a Mix23 Lrrc58 4932412D23Rik Nectin3 Dzip3 Scaf4
Paxbp1 4931406G06Rik Ifnar2 Tulp4 Qki Mrpl18 Tcp1 Sod2 Phf10 Tbp Psmb1 Zfp948 Flywch1 Gm16275 Prss22 Rnps1 D330041H03Rik Pgp Phf1 Pknox1 ENSMUSG00000093323 Gm50108 U2af1 Akap8l Enpp4
Slc29a1 Dlk2 Cnpy3 Nfya Oard1 Zfp959 Hdgfl2 Ptprs Rfx2 Slc25a23 Crb3 Gpr108 Fbxl17 Twsg1 Spdya Zfp36l2 Prkce Calm2 Epcam Zeb1 ENSMUSG00000063087 ENSMUSG00000103138 Rbbp8 Gm50069 Zfp521
Cdh2 Mapre2 Zfp397 Galnt1 Nme5 Matr3 Fem1c Zfp608 Gm4221 Adrb2 Gm9949 Txnl1 Wdr7 4930503L19Rik Stard6 Me2 Acaa2 Ppp6r3 1810055G02Rik Gm36608 Ndufv1 Pcx Rbm14 Gm21992 Cfl1
ENSMUSG00000117966 Snx32 Ovol1 ENSMUSG00000117861 Ehbp1l1 Gm16538 Malat1 Gm37376 Syvn1 Sf1 ENSMUSG00000079467 Gpr137 Bad Dnajc4 Rtn3 Atl3 Bscl2 Ganab Fth1 Fads1 Fen1 Tmem258 Tmem216 Prpf19 Patl1
Zfp91 Lpxn Gm44505 Abhd17b Smarca2 D930032P07Rik Uhrf2 Ankrd1 Aldh18a1 Gm27042 Tctn3 Entpd1 Loxl4 Sfxn3 Cfap43 Pdzd8 Vim 4930426L09Rik Pip4k2a Surf6 Ddx31 Gtf3c4 Kyat1 Lrrc8a ENSMUSG00000100747
Ciz1 St6galnac6 Stxbp1 ENSMUSG00000085397 Angptl2 Hspa5 Zeb2 Rbm43 Mettl5 ENSMUSG00000085735 Sp9 Scrn3 Cirsr Atf2 Med19 Tmx2 Gm28635 Celf1 Dgkz ENSMUSG00000087018 Iftap Cat Nat10 Elp4 Immp1l
Slc12a6 ENSMUSG00000096764 Spred1 Gchfr Nusap1 Oip5 Ndufaf1 Snap23 AV039307 Ttbk2 Ctdspl2 Mageb3 Dut Kcnip3 Zc3h6 Lzts3 Pank2 Prnp Prn Tmem230 Fermt1 Ndufaf5 Esf1 Macrod2 Ovol2
ENSMUSG00000084837 Slc24a3 Acss2 Gss ENSMUSG00000085010 Ctnnbl1 Acot8 Zswim3 Pltp Adnp Nfatc2 Aurka Cstf1 Rae1 Rbm38 Gm20490 Impa1 Pde7a Pld1 Sec62 ENSMUSG00000097786 Hspa4l Jade1 ENSMUSG00000103843 Elf2
4930577N17Rik Gm38160 Spart Golim4 Gm37256 Glt28d2 Gm37240 ENSMUSG00000106508 Cd1d1 1700113A16Rik Cct3 Tsacc S100a6 Tdrkh ENSMUSG00000097515 Gm42463 Pogz Prune1 Cers2 ENSMUSG00000093424 Plekho1 Lix1l Chd1l Gm43075 Slc16a1
Ppm1j Rbm15 Psrc1 Gm12522 Prmt6 Gm42928 Gm42929 Adh5 Lmo4 Prkacb Penk Virma Tmem67 Rbm12b2 Pip4p2 Manea Slc35a1 Smu1 Sigmar1 Ccdc107 Rmrp ENSMUSG00000087142 Gne Nans Alg2
Erp44 Invs Zfp189 Mrpl50 Rad23b Elp1 Abitram E130308A19Rik Tnc Tle1 Snapc3 Psip1 Focad Mtap Elavl2 Mysm1 ENSMUSG00000086251 Tut4 Txndc12 Btf3l4 9630013D21Rik Foxd2 Foxd2os Ccdc163 Mmachc
P3h1 AU022252 Ctps1 Mtf1 Trappc3 Sfpq Phactr4 Xkr8 Fam76a Ahdc1 Pigv Cep85 Eloa Hnrnpr Cdc42 Mul1 Micos10 Camta1 Espn A430005L14Rik Wrap73 Krit1 Ankib1 Mterf1b Xrcc2
Nom1 Il6 Tyms Agbl5 Eif2b4 Snx17 Ppm1g Ppp1cb Gm43312 Ywhah Gm43851 Fam53a ENSMUSG00000097271 Tmem129 Tacc3 Nop14 Grk4 Rgs12 Ncapg 1600023N17Rik Pcdh7 4932441J04Rik Tbc1d1 Ugdh Smim14
Gm43552 ENSMUSG00000107195 Gm28865 Clock Gm7467 Cep135 Ppat Paics Cenpc1 Hnrnpd Enoph1 Hnrnpdl Abraxas1 Gm43514 Gm43592 Ep400 Gm15559 Mmab Mvk Git2 Rnf10 Rab35 1110006O24Rik Naa25 Fam216a
Gpn3 Diablo Zcchc8 Mphosph9 Mtrfr Kctd7 Cldn3 Hip1 Styxl1 Mdh2 Rasa4 Ift22 Fis1 Slc12a9 ENSMUSG00000106237 Ppp1r35 Mepce Zscan21 Ap4m1 Mcm7 Snx8 Actb Zdhhc4 ENSMUSG00000089889 Tecpr1
Gm43267 Arpc1b Zkscan5 Slc46a3 Katnal1 Uspl1 Mm2pr Pds5b Rpa3 Umad1 Gm45062 Tes Gm15473 Gm4876 Ing3 Gm43800 Akr1b1 Nup205 Creb3l2 Ubn2 Kdm7a Gm49041 Adck2 Zyx Gm44284
Ezh2 Zfp775 Cycs 5430402O13Rik Skap2 Gm44077 Mturn Gm28402 Ggct Abcg2 ENSMUSG00000106331 Rmnd5a Zfp638 Cyp26b1 Smyd5 Tprkb Nat8f1 Gfpt1 Slc25a26 Arl6ip5 Itpr1 Emc3 Fancd2 Ankrd26 Erc1
Wnk1 Usp18 Phc1 Necap1 P3h3 Parp11 Atf7ip Gm44140 H4c16 Gm43969 Ppp1r12c Ube2s Zfp865 Zfp784 Zfp787 Gm45841 Gm36371 Zfp667 Zfp128 Zbtb45 Kptn Bbc3 Arhgap35 Gm44589 Dmwd
Six5 Gm44698 Smg9 Rps19 B9d2 Egln2 Akt2 Zfp27 Mir7668 Zfp568 Gm26920 Zfp566 Zfp382 Zfp146 Gm5113 Capns1 1700020L13Rik Wdr62 E130208F15Rik Gm10640 ENSMUSG00000104113 AI987944 Gm17102 Vrk3 Zfp473
Ftl1 ENSMUSG00000110350 Cyth2 Gm45444 Tmem143 Syngr4 Emp3 Atp10a Tjp1 Tars3 Snrpa1 Mrps11 Mrpl46 Isg20 Polg ENSMUSG00000108599 Mex3b ENSMUSG00000109383 Mesd Gm49493 Tmem126a Gm44907 Emsy Lipt2 Ppme1
C2cd3 Fhip1b Gm45885 Apbb1 Dnhd1 Dennd5a ENSMUSG00000106046 Coq7 Vps35l ENSMUSG00000108979 Ypel3 ENSMUSG00000055323 Ino80e Hirip3 Maz Zfp689 B130055M24Rik Setd1a Ate1 Cracr2b Tollip Snapc2 Efnb2 ENSMUSG00000040467 Rasa3
Smim19 Slc20a2 Lsm1 Bag4 Mak16 Pofut3 Cfap97 Gm45830 ENSMUSG00000110289 Palld ENSMUSG00000110252 Atp13a1 Zfp866 Rpl18a Map1s Gtpbp3 Ap1m1 Med26 Large1 Slc10a7 Lsm6 Anapc10 Abce1 Scoc Adgrl1
Mir8111 Mri1 4921524J17Rik 1700051O22Rik Cyld Rpgrip1l Fto Crnde Psme3ip1 Rspry1 Tk2 Tmem208 Fbxl9 Fhod1 Slc9a5 Ripor1 Slc12a4 Nfatc3 Slc7a6 Vac14 Ddx19a Zfp1 Kars1 Terf2ip Wwox
Gan Mbtps1 Dnaaf1 Hsdl1 Usp10 ENSMUSG00000092329 Map1lc3b Spg7 Chmp1a Spata33 Afg3l1 Kcnk1 Mtmr2 Cep57 Zfp317 Fbxl12 Ubl5 Pin1 Raver1 ENSMUSG00000086016 ENSMUSG00000111497 Slc44a2 Gm39302 Ilf3 ENSMUSG00000110915
Spc24 Matcap2 Zbtb44 ENSMUSG00000111673 Barx2 St3gal4 4930581F22Rik Hyls1 Pate2 Chek1 Stt3a Gm26787 Dpagt1 Bcl9l Phldb1 Kmt2a ENSMUSG00000110773 Gm5617 Rbm7 Ncam1 Pts Gm47077 Sdhd Timm8b Ireb2
Snupn Commd4 Prmt2ip Cox5a Stoml1 Myo9a Cln6 Ciao2a C920006O11Rik Phip Gk5 Dbr1 Dzip1l Stag1 Dnajc13 Gm37563 Poc1a Mapkapk3 Rassf1 Inka1 Apeh Qrich1 ENSMUSG00000025646 Lrrfip2 Azi2
Dlec1 Tcaim Flicr Ppp1r3f Timp1 Steep1 Nkrf Ndufa1 Rnf113a1 Aifm1 Phf6 Rbmx Snord61 Gm7073 Mecp2 Rpl10 Maged1 Amer1 Las1l Msn Zmym3 Sh3bgrl Zmat1 Pwwp3b Prps1
Psmd10 Atg4a Cdkl5 Ap1s2 Tceanc Hccs Gm15246
